Set: Primary Sjögren'S Syndrome
Species: Homo sapiens
Database: Harmonizome dataset DisGeNET Gene-Disease Associations
Link: https://www.disgenet.org/browser/0/1/0/C0151449
Set type: disease
Association: gene-disease associations curated from genetic association studies
Measurement: genetic association by data aggregation from genome-wide association and other genetic association studies

Genes (290):
ABCA7, ACACA, ACR, ACSBG1, ACTB, ADAM17, AKNA, ANXA2, APOE, AQP1, AQP4, ARHGAP45, ARHGDIB, ATM, ATN1, B2M, BAK1, BANK1, BCL6, BLK, BMS1, BPIFB2, BST2, BTG3, BTK,
C4A, CA6, CALML5, CALR, CASP1, CBX5, CCL18, CCL25, CCL27, CCL3, CCL3L1, CCL4, CCL5, CCN2, CCR5, CCR7, CCR8, CCR9, CD14, CD19, CD27, CD274, CD276, CD28, CD40LG,
CD68, CD69, CD70, CDC42EP1, CDK1, CENPC, CFH, CFL1, CGA, CHRM3, CHUK, CKAP4, CLEC4A, CLU, CNTRL, CR2, CRP, CST3, CST4, CTLA4, CTSS, CUBN, CX3CR1, CXCL1, CXCL10,
CXCL11, CXCL12, CXCL13, CXCL8, CXCL9, CXCR3, CXCR4, CXCR5, CYP21A2, DEFB4A, DEFB4B, DIABLO, EBF1, EBI3, EDA, EGFR, ELAVL2, ENO1, ETS1, FAM167A, FAS, FASLG, FCGR3B, FCRL4, FLT4,
FURIN, GNAQ, GNRH1, GRN, GTF2I, GTF2IRD1, GZMA, HCRT, HELLS, HIF1A, HLA-A, HLA-B, HLA-C, HLA-DPB1, HLA-DQA1, HLA-DQB1, HLA-DRB1, HOXC6, ICA1, ICAM1, ICOS, ID3, IDO1, IFI44L, IFIH1,
IFNA1, IFNA13, IFNB1, IFNG, IGH, IKBKE, IKZF1, IL10, IL11, IL12A, IL12RB2, IL13, IL15, IL17A, IL17F, IL18, IL18BP, IL1B, IL1RN, IL2, IL21, IL21R, IL22, IL22RA2, IL23A,
IL2RA, IL34, IL36A, IL36R, IL37, IL38, IL4, IL6, IL7, IRAK1, IRF5, ISG20, JAK1, KLK3, KLRB1, KLRC4-KLRK1, KLRK1, KRT19, KRT20, LCN2, LEF1, LIFR, LILRA3, LOC102723407, LOC102724971,
LRP2, LTA, LTB, LTBR, MBL2, MDM2, MECP2, MIF, MINDY4, MIP, MMP9, MPO, MS4A1, MT-CO1, MT-CO2, MTHFR, MUC1, MYD88, NCR2, NCR3, NCR3LG1, NFKB1, NFKBIA, NFKBIL1, NGF,
NLRP3, NR3C1, NT5C1A, NTRK1, ORM2, P2RX7, PDCD1, PIK3CD, PKN1, PLA2G1B, PLCL1, PNPLA6, POLD1, PON1, POT1, POU2AF1, POU2F1, PSMB9, PTGS1, PTGS2, PTPN22, PTPN6, RAB3D, RAC2, RAPH1,
RBM45, REG1A, RGS13, RIGI, RO60, RORA, RPE65, RPS6KA5, RUNX1, S100A8, SDC1, SEC14L3, SERPINA1, SFTPD, SH2B2, SIGLEC5, SLC11A1, SLC12A3, SLC22A1, SLC25A40, SOAT1, SOCS1, SOCS3, SPTAN1, SSB,
SST, ST14, STAT1, STAT3, STAT4, STAT5A, STAT5B, SUMO4, TAP2, TASL, TBK1, TGFB1, TLR1, TLR2, TLR3, TLR5, TLR7, TLR8, TNF, TNFAIP3, TNFRSF13C, TNFRSF1A, TNFSF13B, TNFSF4, TNIP1,
TP53, TP63, TPP1, TRAF6, TREX1, TRIM21, TSLP, TUBA1C, TYRO3, UTS2B, UVRAG, VDR, VEGFC, VIM, VTCN1
